Organism: Homo sapiens
Source: Gene Ontology annotations
Aspect: molecular function
Evidence codes: EXP inferred from experiment; IBA biological aspect of ancestor; IDA direct assay; IEA electronic annotation; NAS non-traceable author statement

Genes annotated directly (1):
- PPCDC: enables, IDA PMID:11923312; EXP PMID:15581364; IDA PMID:15581364; IEA; 1 more

Complexes and other annotated entities (1):
- Phosphopantothenoylcysteine decarboxylase complex: enables, NAS PMID:14501115

GO term: phosphopantothenoylcysteine decarboxylase activity
Catalysis of the reaction: N-[(R)-4-phosphonatopantothenoyl]-L-cysteinate + H+ = CO2 + pantetheine 4'-phosphate.
Identifier: GO:0004633
Parent terms: is a carboxy-lyase activity
